# PMC3607113-jmedgenet-2012-101270-s2.pdf-26-TTN TTN

Organism: Homo sapiens
Source: Enrichr library Rummagene kinases
Set type: gene sets mined from supplementary tables of open-access papers
Resource: https://rummagene.com/

Genes (13):
ANK2, DSC2, DSG2, DSP, KCNE1, KCNQ1, MYBPC3, MYH6, PNN, RBM20, TNNI3, TNNT2, TTN

Study: PMC3607113
